# nicotinate transmembrane transporter activity

Organism: Macaca mulatta
Source: Gene Ontology annotations
Aspect: molecular function
Evidence codes: IBA biological aspect of ancestor; IEA electronic annotation

Enables the transfer of nicotinate from one side of a membrane to the other.

Genes annotated directly (2):
- SLC22A13 (solute carrier family 22 member 13): enables, IBA; IEA
- SLC5A8 (solute carrier family 5 member 8): enables, IEA

Identifier: GO:0090416
Parent terms: is a monocarboxylic acid transmembrane transporter activity
